Organism: Dictyostelium discoideum
Source: Gene Ontology annotations
Aspect: molecular function
Evidence codes: IBA biological aspect of ancestor; IEA electronic annotation; TAS traceable author statement

Genes annotated directly (2):
- mekA: enables, TAS PMID:12062087; IEA
- nek4: enables, IBA

GO term: MAP kinase kinase activity
Catalysis of the concomitant phosphorylation of threonine (T) and tyrosine (Y) residues in a T-X-Y motif in the activation loop of a MAP kinase (MAPK) substrate.
Identifier: GO:0004708
Synonyms: ERK activator kinase activity; MAPK activator activity; MAPKK activity
Parent terms: is a protein serine/threonine/tyrosine kinase activity
